microRNA set: PCLAF
Species: Homo sapiens
Database: miEAA, miRTarBase mature

microRNAs (59):
- hsa-miR-20b-5p
- hsa-miR-7151-3p
- hsa-miR-548az-5p
- hsa-miR-3934-5p
- hsa-miR-193b-3p
- hsa-miR-4793-3p
- hsa-miR-6872-3p
- hsa-miR-183-5p
- hsa-miR-17-5p
- hsa-miR-106b-5p
- hsa-miR-4698
- hsa-miR-181a-5p
- hsa-miR-26b-5p
- hsa-miR-3156-5p
- hsa-miR-106a-5p
- hsa-miR-551b-5p
- hsa-miR-4284
- hsa-miR-7703
- hsa-miR-616-5p
- hsa-miR-526b-3p
- hsa-miR-6807-5p
- hsa-miR-4643
- hsa-miR-153-5p
- hsa-miR-149-5p
- hsa-miR-20a-5p
- hsa-miR-335-3p
- hsa-miR-1227-3p
- hsa-miR-124-3p
- hsa-miR-539-5p
- hsa-miR-5696
- hsa-miR-4705
- hsa-miR-519c-3p
- hsa-miR-512-5p
- hsa-miR-552-3p
- hsa-miR-93-5p
- hsa-miR-4438
- hsa-miR-371b-5p
- hsa-miR-548t-5p
- hsa-miR-4715-3p
- hsa-miR-519b-3p
- hsa-miR-579-3p
- hsa-miR-664b-3p
- hsa-miR-4789-3p
- hsa-miR-24-3p
- hsa-miR-3116
- hsa-miR-519d-3p
- hsa-miR-6747-3p
- hsa-miR-4722-3p
- hsa-miR-122-5p
- hsa-miR-1250-3p
- hsa-miR-6504-3p
- hsa-miR-8063
- hsa-miR-455-5p
- hsa-miR-4252
- hsa-miR-373-5p
- hsa-miR-661
- hsa-miR-6727-3p
- hsa-miR-519a-3p
- hsa-miR-466
